# WP_IL_6_SIGNALING_PATHWAY

Organism: Mus musculus
Source: MSigDB 2026.2.Mm, WikiPathways

IL 6 signaling pathway

Members (99):
Il6ra, Daxx, Sos1, Jak2, Sgk1, Stat5b, Fes, Stat3, Mapk14, Crebbp, Hnf1a, Ar, Map2k2, Hdac1, Mapk1, Ppp2r5d, Mapk8, Ppp2r2b, Tec, Stat1, Jun, Bmx, Foxo1, Map2k1, Hsp90aa1,
Foxo4, Inppl1, Map2k4, Ncoa1, Mapt, Mapk3, Erbb3, Pik3r1, Ptpn11, Ppp2r1b, Ptpa, Ppp2ca, Erbb2, Fyn, Btk, Nfkb1, Il6st, Gsk3b, Raf1, Grb2, Eif4ebp1, Ppp2cb, Cdk9, Ppp2r2c, Ppp2r5e,
Ppp2r5c, Rac1, Tyk2, Pxn, Rb1, Cdk5r1, Eif4e, Casp3, Map3k7, Prkcd, Gab2, Ppp2r2a, Gab1, Lyn, Bad, Ep300, Hck, Hspb1, Fos, Pik3r2, Inpp5d, Ppp2r5b, Nlk, Eif2a, Ppp2r5a,
Stat5a, Map2k6, Socs3, Mapkapk2, Cd40, Plcg1, Rps6ka2, Jak1, Cebpb, Shc1, Cdk5, Ppp2r3a, Vav1, Il6, Foxo3, Fgr, Ptk2b, Map3k4, Ppp2r1a, Ptk2, Casp9, Rps6kb1, Akt1, Hras

Exact source: WP387
